# MP:0011405 tubulointerstitial nephritis

Organism: Mus musculus
Source: Enrichr library MGI Mammalian Phenotype 2017
Set type: genes associated with a phenotype

Genes (17):
- Ace (angiotensin I converting enzyme)
- Agt (angiotensinogen)
- Alms1 (ALMS1, centrosome and basal body associated)
- Arhgdia (Rho GDP dissociation inhibitor alpha)
- Col4a4 (collagen, type IV, alpha 4)
- Col4a5 (collagen, type IV, alpha 5)
- Gdnf (glial cell line derived neurotrophic factor)
- Htr3a (5-hydroxytryptamine (serotonin) receptor 3A)
- Magi2 (membrane associated guanylate kinase, WW and PDZ domain containing 2)
- Nfat5 (nuclear factor of activated T cells 5)
- Tns1 (tensin 1)
- Slc2a9 (solute carrier family 2 (facilitated glucose transporter), member 9)
- Slc3a1 (solute carrier family 3, member 1)
- Slc7a9 (solute carrier family 7 (cationic amino acid transporter, y+ system), member 9)
- Smad3 (SMAD family member 3)
- Xdh (xanthine dehydrogenase)
- Uox (urate oxidase)
